# absent vitelline blood vessels

Organism: Mus musculus
Source: Mouse Genome Informatics, Mammalian Phenotype annotations of single-gene genotypes

absence of the vascular network that supplies the yolk sac

Genes whose perturbation gives this phenotype (65):
- Acvrl1 (activin A receptor, type II-like 1): Acvrl1<tm2.2Spo>/Acvrl1<tm2.2Spo> PMID:17911384
- Apela (apelin receptor early endogenous ligand): Apela<tm1.2Brre>/Apela<tm1.2Brre> PMID:28663440
- Arnt (aryl hydrocarbon receptor nuclear translocator): Arnt<tm1Mcs>/Arnt<tm1Mcs> PMID:9121557
- Bmp10 (bone morphogenetic protein 10): Bmp10<tm1Shou>/Bmp10<tm1Shou> PMID:23812757
- Bmpr2 (bone morphogenetic protein receptor type 2): Bmpr2<tm1Kml>/Bmpr2<tm1Kml> PMID:12441304
- Ccnf (cyclin F): Ccnf<tm1.1Sje>/Ccnf<tm1.1Sje> PMID:14993286
- Cdh5 (cadherin 5): Cdh5<tm1Hub>/Cdh5<tm1Hub> PMID:10207135
- Crebbp (CREB binding protein): Crebbp<Gt(U-San)112Imeg>/Crebbp<Gt(U-San)112Imeg> PMID:10216070
- Cripto (cripto, EGF-CFC family member): Cripto<tm1Eda>/Cripto<tm1Eda> PMID:9876177
- Csk (c-src tyrosine kinase): Csk<tm1Sia>/Csk<tm1Sia> PMID:8513497; Csk<tm2Sia>/Csk<tm2Sia> PMID:8513497
- Ctbp2 (C-terminal binding protein 2): Ctbp2<Gt(ROSA61)Sor>/Ctbp2<Gt(ROSA61)Sor> PMID:12101226
- Dicer1 (dicer 1, ribonuclease type III): Dicer1<tm1Gz>/Dicer1<tm1Gz> PMID:15613470
- Dll4 (delta like canonical Notch ligand 4): Dll4<tm1Nwg>/Dll4<+> PMID:15520367
- Dnaaf2 (dynein, axonemal assembly factor 2): Dnaaf2<tm1.1(KOMP)Vlcg>/Dnaaf2<tm1.1(KOMP)Vlcg> PMID:31107948
- Eng (endoglin): Eng<tm1Mle>/Eng<tm1Mle> PMID:10562296
- Enpp2 (ectonucleotide pyrophosphatase/phosphodiesterase 2): Enpp2<tm1.1Whm>/Enpp2<tm1.1Whm> PMID:16782887
- Erbb2 (erb-b2 receptor tyrosine kinase 2): Erbb2<l11Jus8>/Erbb2<l11Jus8> PMID:25269082
- Ets2 (Ets proto-oncogene 2, transcription factor): Ets2<tm2Rgo>/Ets2<tm1Rgo> PMID:14612405
- Etv2 (ets variant 2): Etv2<tm1Dlim>/Etv2<tm1Dlim> PMID:18462699
- Etv6 (ets variant 6): Etv6<tm1Sho>/Etv6<tm1Sho> PMID:9250681; Etv6<tm2.1Sho>/Etv6<tm2.1Sho> PMID:15371326
- F2r (coagulation factor II thrombin receptor): F2r<tm1Ajc>/F2r<tm1Ajc> PMID:11533492
- F3 (coagulation factor III, tissue factor): F3<tm1Dco>/F3<tm1Dco> PMID:8779717
- Fn1 (fibronectin 1): Fn1<tm1Hyn>/Fn1<tm1Hyn> PMID:8306876; Fn1<tm2Hyn>/Fn1<tm2Hyn> PMID:8906418; Fn1<tm3Hyn>/Fn1<tm3Hyn> PMID:8906418; 1 more
- Foxf1 (forkhead box F1): Foxf1<tm1Pca>/Foxf1<tm1Pca> PMID:11124112; Foxf1<tm1Pca>/Foxf1<tm1Pca> PMID:17881493
- Foxo1 (forkhead box O1): Foxo1<tm1Whb>/Foxo1<tm1Whb> PMID:14978268
- Furin (furin, paired basic amino acid cleaving enzyme): Furin<tm1Ajmr>/Furin<tm1Ajmr> PMID:9811571
- Gata1 (GATA binding protein 1): Gata1<tm1Mym>/Y PMID:9139715
- Gata2 (GATA binding protein 2): Gata2<tm1Sho>/Gata2<tm1Sho> PMID:8078582
- Gna13 (guanine nucleotide binding protein, alpha 13): Gna13<tm1Soff>/Gna13<tm1Soff> PMID:8999798
- Hacd2 (3-hydroxyacyl-CoA dehydratase 2): Hacd2<tm1b(EUCOMM)Hmgu>/Hacd2<tm1b(EUCOMM)Hmgu> PMID:36693621
- Hand1 (heart and neural crest derivatives expressed 1): Hand1<tm1Eno>/Hand1<tm1Eno> PMID:9500550
- Has2 (hyaluronan synthase 2): Has2<tm1Jam>/Has2<tm1Jam> PMID:10930438
- Hsd17b12 (hydroxysteroid (17-beta) dehydrogenase 12): Hsd17b12<Gt(A030E06)Wrst>/Hsd17b12<Gt(A030E06)Wrst> PMID:20130115
- Hsd17b7 (hydroxysteroid (17-beta) dehydrogenase 7): Hsd17b7<tm1Mpo>/Hsd17b7<tm1Mpo> PMID:20185768
- Ilk (integrin linked kinase): Ilk<tm10.1Ref>/Ilk<tm10.1Ref> PMID:23658024
- Kdm8 (lysine (K)-specific demethylase 8): Kdm8<tm1.2Tasu>/Kdm8<tm1.2Tasu> PMID:22241836
- Kdr (kinase insert domain protein receptor): Kdr<tm1Jrt>/Kdr<tm1Jrt> PMID:7596435; Kdr<tm1.1Msh>/Kdr<tm1.1Msh> PMID:15644447; Kdr<tm1Jrt>/Kdr<tm1Jrt> PMID:15644447
- Lefty2 (left-right determination factor 2): Lefty2<tm1Hmd>/Lefty2<tm1Hmd> PMID:10518210
- Mapk7 (mitogen-activated protein kinase 7): Mapk7<tm1Kda>/Mapk7<tm1Kda> PMID:12093914
- Mpi (mannose phosphate isomerase): Mpi<Gt(OST90588)Lex>/Mpi<Gt(OST90588)Lex> PMID:16339137
- Mycn (Mycn proto-oncogene, bHLH transcription factor): Mycn<tm1Nagy>/Mycn<tm2.1Nagy> PMID:9635194
- Myl7 (myosin, light polypeptide 7, regulatory): Myl7<tm1(cre)Krc>/Myl7<tm1(cre)Krc> PMID:14573518
- Myocd (myocardin): Myocd<tm1Eno>/Myocd<tm1Eno> PMID:12867591
- Nkx2-5 (NK2 homeobox 5): Nkx2-5<tm1Siz>/Nkx2-5<tm1Siz> PMID:10021345
- Notch1 (notch 1): Notch1<tm1Grid>/Notch1<tm1Grid> PMID:10837027; Notch1<tm1Rko>/Notch1<tm1Rko> PMID:10879540
- Npm1 (nucleophosmin 1): Npm1<tm1Ppp>/Npm1<tm1Ppp> PMID:16007073
- Osr1 (odd-skipped related transcription factor 1): Osr1<tm1Jian>/Osr1<tm1Jian> PMID:16223478
- Ovol2 (ovo like zinc finger 2): Ovol2<tm1Sito>/Ovol2<tm1Sito> PMID:17573777
- Pkn2 (protein kinase N2): Pkn2<tm1a(KOMP)Wtsi>/Pkn2<tm1a(KOMP)Wtsi> PMID:26774483
- Plpp3 (phospholipid phosphatase 3): Plpp3<tm1Stw>/Plpp3<tm1Stw> PMID:12925589
- Pofut1 (protein O-fucosyltransferase 1): Pofut1<tm1Pst>/Pofut1<tm1Pst> PMID:12697902
- Ppp3r1 (protein phosphatase 3, regulatory subunit B, alpha isoform (calcineurin B, type I)): Ppp3r1<tm1Grc>/Ppp3r1<tm1Grc> PMID:11439183; Ppp3r1<tm2.1Grc>/Ppp3r1<tm2.1Grc> PMID:15030770
- Ptk2 (PTK2 protein tyrosine kinase 2): Ptk2<tm1Imeg>/Ptk2<tm1Imeg> PMID:12595342
- Raf1 (Raf1 proto-oncogene, serine/threonine kinase): Raf1<tm1Ulb>/Raf1<tm1Ulb> PMID:11296227
- Rapgef2 (Rap guanine nucleotide exchange factor (GEF) 2): Rapgef2<tm1.1Tkat>/Rapgef2<tm1.1Tkat> PMID:17826737; Rapgef2<tm1.2Hous>/Rapgef2<tm1.2Hous> PMID:20595512
- Slc8a1 (solute carrier family 8 (sodium/calcium exchanger), member 1): Slc8a1<tm1Sjc>/Slc8a1<tm1Sjc> PMID:11344090; Slc8a1<tm1Yin>/Slc8a1<tm1Yin> PMID:10967099; Slc8a1<m51207Hubr>/Slc8a1<m51207Hubr> PMID:21302256
- Smad5 (SMAD family member 5): Smad5<tm1Cxd>/Smad5<tm1Cxd> PMID:10079220
- Stk11 (serine/threonine kinase 11): Stk11<tm1Tpm>/Stk11<tm1Tpm> PMID:11509733; Stk11<tm2.1Tpm>/Stk11<tm2.1Tpm> PMID:11509733
- Tal1 (T cell acute lymphocytic leukemia 1): Tal1<tm1Wehi>/Tal1<tm1Wehi> PMID:7624372; Tal1<tm2Wehi>/Tal1<tm2Wehi> PMID:10572089
- Tbx3 (T-box 3): Tbx3<tm1Pa>/Tbx3<tm1Pa> PMID:12668638
- Tgfb1 (transforming growth factor, beta 1): Tgfb1<tm1N>/Tgfb1<tm1N> PMID:7600998; Tgfb1<tm1Jmu>/Tgfb1<tm1Jmu> PMID:17353357
- Tgfbr1 (transforming growth factor, beta receptor I): Tgfbr1<tm1Karl>/Tgfbr1<tm1Karl> PMID:11285230; Tgfbr1<tm1Mulm>/Tgfbr1<tm1Mulm> PMID:18029401
- Tgfbr2 (transforming growth factor, beta receptor II): Tgfbr2<tm1.1Karl>/Tgfbr2<tm1.1Karl> PMID:12091349
- Tonsl (tonsoku-like, DNA repair protein): Tonsl<em1Tjch>/Tonsl<em1Tjch> PMID:30773278
- Ubp1 (upstream binding protein 1): Ubp1<tm1Jmc>/Ubp1<tm1Jmc> PMID:15282311

Identifier: MP:0001719
Synonyms: absence of vitelline blood vessels
Parent terms: is a abnormal vitelline vasculature morphology
